# DUT

Organism: Homo sapiens
Source: miEAA, miRTarBase mature

microRNAs (8):
hsa-miR-26b-5p hsa-miR-19a-3p hsa-miR-1226-3p hsa-miR-744-5p hsa-miR-34a-5p hsa-miR-193b-3p hsa-miR-375-3p hsa-miR-19b-3p
